# regulation of mitotic metaphase/anaphase transition

Organism: Candidozyma auris
Source: Gene Ontology annotations
Aspect: biological process
Evidence codes: IEA electronic annotation

Any process that modulates the frequency, rate or extent of the cell cycle process in which a cell progresses from metaphase to anaphase during mitosis, triggered by the activation of the anaphase promoting complex by Cdc20/Sleepy homolog which results in the degradation of Securin.

Genes annotated directly (3):
- CJI97_002698: acts upstream of or within, IEA
- B9J08_003611: acts upstream of or within, IEA
- CJI97_004994: acts upstream of or within, IEA

Further genes annotated to more specific terms (12):
B9J08_000404, B9J08_003626, B9J08_002749, B9J08_005136, B9J08_004970, B9J08_003424, GLC7, B9J08_002497, B9J08_001348, B9J08_000074, B9J08_004346, CJI97_002048

Identifier: GO:0030071
Parent terms: is a regulation of mitotic cell cycle phase transition; is a regulation of metaphase/anaphase transition of cell cycle
Regulates: regulates metaphase/anaphase transition of mitotic cell cycle
Child terms with annotated genes: negative regulation of mitotic metaphase/anaphase transition (5); positive regulation of mitotic metaphase/anaphase transition (8); regulation of mitotic cell cycle spindle assembly checkpoint (4)
